Organism: Homo sapiens
Source: Harmonizome dataset HMDB Metabolites of Enzymes
Set type: metabolite
Association: protein-metabolite associations by manual literature curation
Measurement: association by literature curation

Genes (19):
GUSB, UGT1A1, UGT1A10, UGT1A3, UGT1A4, UGT1A5, UGT1A6, UGT1A7, UGT1A8, UGT1A9, UGT2A1, UGT2A3, UGT2B10, UGT2B11, UGT2B15, UGT2B17, UGT2B28, UGT2B4, UGT2B7

Gene list: 11-beta-Hydroxyandrosterone-3-glucuronide
Link: http://www.hmdb.ca/metabolites/HMDB10351
